Organism: Homo sapiens
Source: Human Phenotype Ontology gene annotations

Genes with this phenotype in their diseases (1):
- SFTPB (surfactant protein B): surfactant metabolism dysfunction, pulmonary, 1 (OMIM:265120)

Phenotype: Absent bronchoalveolar dimeric surfactant-protein B
Significantly decreased level or failed detection of surfactant protein B in broncho-alveolar lavage fluid.
Identifier: HP:0032981
Parent terms: is a Abnormal bronchoalveolar fluid protein level
